PMC10251551-12885 2023 11010 MOESM4 ESM.pdf-21-ENSG00000170903 MSANTD4
Homo sapiens, Enrichr library Rummagene transcription factors

Study: PMC10251551
Set type: gene sets mined from supplementary tables of open-access papers
Resource: https://rummagene.com/

Genes (36):
PAQR7, CXADR, PSMD9, PSRC1, TXNDC15, TSLIG3C, NUAK1, ZNF419, FAM107B, MRPL36, MYCBP, SRP19, IFT46, MRPS14, MRC2, ZNF274, NUDT15, NUFIP1, CENPW, SOX8, MND1, COL1A2, MFSD6, NME3, PBXIP1,
NMB, TTC28, ZNF773, ZMIZ1, EFNA4, ALKBH2, WLS, FHIP2A, SAMD4A, GATA3, TFCP2
